Phenotype: Large hyperpigmented retinal spots
Species: Homo sapiens
Database: Human Phenotype Ontology gene annotations
Identifier: HP:0007658
Parent terms: is a Fundus hyperpigmentation

Genes with this phenotype in their diseases (1):
- CAPN5 (calpain 5): CAPN5-related vitreoretinopathy (OMIM:193235)
